chemical compound accumulation: decreased (2-phosphoglycerate(3-))
Saccharomyces cerevisiae S288C, Saccharomyces Genome Database phenotype annotations

Parent terms: is a chemical compound accumulation: decreased

Genes whose perturbation gives this phenotype (1):
- CDC48 (AAA family ATPase CDC48): conditional, classical genetics, ~50% decrease in 2-phosphoglycerate relative to wt PMID:36761826
